Organism: Homo sapiens
Source: miEAA, MNDR precursor

microRNAs (413):
hsa-let-7b, hsa-let-7c, hsa-let-7d, hsa-let-7e, hsa-let-7g, hsa-let-7i, hsa-mir-100, hsa-mir-106a, hsa-mir-106b, hsa-mir-107, hsa-mir-10a, hsa-mir-10b, hsa-mir-1179, hsa-mir-1180, hsa-mir-1181, hsa-mir-1183, hsa-mir-1202, hsa-mir-1207, hsa-mir-122, hsa-mir-1224, hsa-mir-1227, hsa-mir-1228, hsa-mir-1229, hsa-mir-1231, hsa-mir-1234,
hsa-mir-1236, hsa-mir-1245a, hsa-mir-1245b, hsa-mir-1246, hsa-mir-1247, hsa-mir-1249, hsa-mir-1256, hsa-mir-1258, hsa-mir-125a, hsa-mir-126, hsa-mir-1260a, hsa-mir-1266, hsa-mir-127, hsa-mir-1271, hsa-mir-1273c, hsa-mir-1275, hsa-mir-1286, hsa-mir-1287, hsa-mir-1290, hsa-mir-1293, hsa-mir-1296, hsa-mir-1297, hsa-mir-1299, hsa-mir-1301, hsa-mir-1303,
hsa-mir-1305, hsa-mir-130a, hsa-mir-130b, hsa-mir-132, hsa-mir-1322, hsa-mir-1323, hsa-mir-133b, hsa-mir-134, hsa-mir-135b, hsa-mir-136, hsa-mir-139, hsa-mir-140, hsa-mir-141, hsa-mir-142, hsa-mir-143, hsa-mir-144, hsa-mir-145, hsa-mir-1469, hsa-mir-146a, hsa-mir-146b, hsa-mir-1471, hsa-mir-147a, hsa-mir-147b, hsa-mir-148a, hsa-mir-148b,
hsa-mir-149, hsa-mir-150, hsa-mir-151a, hsa-mir-151b, hsa-mir-152, hsa-mir-154, hsa-mir-155, hsa-mir-15a, hsa-mir-15b, hsa-mir-17, hsa-mir-181a-2, hsa-mir-181c, hsa-mir-181d, hsa-mir-182, hsa-mir-1827, hsa-mir-183, hsa-mir-185, hsa-mir-186, hsa-mir-187, hsa-mir-188, hsa-mir-18a, hsa-mir-18b, hsa-mir-1909, hsa-mir-190a, hsa-mir-190b,
hsa-mir-191, hsa-mir-1915, hsa-mir-192, hsa-mir-193a, hsa-mir-193b, hsa-mir-195, hsa-mir-196b, hsa-mir-197, hsa-mir-198, hsa-mir-199b, hsa-mir-19a, hsa-mir-200a, hsa-mir-200b, hsa-mir-200c, hsa-mir-202, hsa-mir-204, hsa-mir-205, hsa-mir-208a, hsa-mir-208b, hsa-mir-20a, hsa-mir-20b, hsa-mir-21, hsa-mir-210, hsa-mir-211, hsa-mir-2110,
hsa-mir-212, hsa-mir-214, hsa-mir-215, hsa-mir-216a, hsa-mir-216b, hsa-mir-217, hsa-mir-22, hsa-mir-221, hsa-mir-222, hsa-mir-223, hsa-mir-224, hsa-mir-2355, hsa-mir-23a, hsa-mir-23b, hsa-mir-25, hsa-mir-26b, hsa-mir-27a, hsa-mir-27b, hsa-mir-28, hsa-mir-2861, hsa-mir-296, hsa-mir-297, hsa-mir-298, hsa-mir-299, hsa-mir-29a,
hsa-mir-29c, hsa-mir-300, hsa-mir-301a, hsa-mir-301b, hsa-mir-302a, hsa-mir-302b, hsa-mir-302c, hsa-mir-302d, hsa-mir-302e, hsa-mir-302f, hsa-mir-30a, hsa-mir-30b, hsa-mir-30d, hsa-mir-30e, hsa-mir-31, hsa-mir-3148, hsa-mir-3151, hsa-mir-3163, hsa-mir-3186, hsa-mir-3196, hsa-mir-32, hsa-mir-320a, hsa-mir-320e, hsa-mir-323a, hsa-mir-323b,
hsa-mir-324, hsa-mir-325, hsa-mir-326, hsa-mir-328, hsa-mir-330, hsa-mir-331, hsa-mir-335, hsa-mir-337, hsa-mir-338, hsa-mir-339, hsa-mir-33a, hsa-mir-33b, hsa-mir-340, hsa-mir-342, hsa-mir-345, hsa-mir-346, hsa-mir-34a, hsa-mir-34b, hsa-mir-34c, hsa-mir-361, hsa-mir-362, hsa-mir-363, hsa-mir-365a, hsa-mir-365b, hsa-mir-367,
hsa-mir-369, hsa-mir-370, hsa-mir-371a, hsa-mir-372, hsa-mir-373, hsa-mir-374a, hsa-mir-374b, hsa-mir-375, hsa-mir-376b, hsa-mir-376c, hsa-mir-377, hsa-mir-378a, hsa-mir-378b, hsa-mir-378c, hsa-mir-378e, hsa-mir-378f, hsa-mir-378g, hsa-mir-378h, hsa-mir-378i, hsa-mir-379, hsa-mir-381, hsa-mir-382, hsa-mir-383, hsa-mir-384, hsa-mir-3940,
hsa-mir-409, hsa-mir-410, hsa-mir-411, hsa-mir-421, hsa-mir-422a, hsa-mir-423, hsa-mir-424, hsa-mir-425, hsa-mir-4257, hsa-mir-429, hsa-mir-4306, hsa-mir-431, hsa-mir-432, hsa-mir-433, hsa-mir-448, hsa-mir-449a, hsa-mir-449b, hsa-mir-449c, hsa-mir-450b, hsa-mir-451a, hsa-mir-451b, hsa-mir-452, hsa-mir-454, hsa-mir-455, hsa-mir-483,
hsa-mir-484, hsa-mir-485, hsa-mir-487a, hsa-mir-487b, hsa-mir-488, hsa-mir-489, hsa-mir-490, hsa-mir-491, hsa-mir-492, hsa-mir-493, hsa-mir-494, hsa-mir-495, hsa-mir-497, hsa-mir-498, hsa-mir-499a, hsa-mir-499b, hsa-mir-500a, hsa-mir-500b, hsa-mir-501, hsa-mir-502, hsa-mir-503, hsa-mir-504, hsa-mir-505, hsa-mir-506, hsa-mir-507,
hsa-mir-508, hsa-mir-510, hsa-mir-511, hsa-mir-513b, hsa-mir-513c, hsa-mir-517a, hsa-mir-517c, hsa-mir-518b, hsa-mir-518c, hsa-mir-518e, hsa-mir-518f, hsa-mir-519b, hsa-mir-519c, hsa-mir-519d, hsa-mir-519e, hsa-mir-520a, hsa-mir-520b, hsa-mir-520c, hsa-mir-520d, hsa-mir-520e, hsa-mir-520f, hsa-mir-520g, hsa-mir-520h, hsa-mir-522, hsa-mir-523,
hsa-mir-524, hsa-mir-525, hsa-mir-526b, hsa-mir-527, hsa-mir-532, hsa-mir-539, hsa-mir-542, hsa-mir-544a, hsa-mir-544b, hsa-mir-545, hsa-mir-548b, hsa-mir-548c, hsa-mir-551a, hsa-mir-552, hsa-mir-557, hsa-mir-561, hsa-mir-564, hsa-mir-567, hsa-mir-569, hsa-mir-570, hsa-mir-571, hsa-mir-572, hsa-mir-574, hsa-mir-575, hsa-mir-577,
hsa-mir-582, hsa-mir-583, hsa-mir-584, hsa-mir-589, hsa-mir-590, hsa-mir-591, hsa-mir-592, hsa-mir-593, hsa-mir-595, hsa-mir-596, hsa-mir-598, hsa-mir-599, hsa-mir-600, hsa-mir-601, hsa-mir-602, hsa-mir-603, hsa-mir-605, hsa-mir-608, hsa-mir-610, hsa-mir-611, hsa-mir-612, hsa-mir-614, hsa-mir-615, hsa-mir-616, hsa-mir-617,
hsa-mir-619, hsa-mir-621, hsa-mir-622, hsa-mir-624, hsa-mir-625, hsa-mir-627, hsa-mir-628, hsa-mir-629, hsa-mir-630, hsa-mir-632, hsa-mir-633, hsa-mir-635, hsa-mir-636, hsa-mir-637, hsa-mir-638, hsa-mir-640, hsa-mir-641, hsa-mir-642a, hsa-mir-642b, hsa-mir-646, hsa-mir-647, hsa-mir-648, hsa-mir-650, hsa-mir-652, hsa-mir-654,
hsa-mir-655, hsa-mir-657, hsa-mir-658, hsa-mir-659, hsa-mir-660, hsa-mir-661, hsa-mir-662, hsa-mir-663a, hsa-mir-663b, hsa-mir-668, hsa-mir-671, hsa-mir-675, hsa-mir-708, hsa-mir-711, hsa-mir-718, hsa-mir-744, hsa-mir-758, hsa-mir-760, hsa-mir-765, hsa-mir-766, hsa-mir-767, hsa-mir-769, hsa-mir-873, hsa-mir-874, hsa-mir-885,
hsa-mir-922, hsa-mir-92b, hsa-mir-93, hsa-mir-933, hsa-mir-935, hsa-mir-938, hsa-mir-942, hsa-mir-944, hsa-mir-95, hsa-mir-96, hsa-mir-98, hsa-mir-99a, hsa-mir-99b

microRNA set: Ischemic preconditioning
